Organism: Mus musculus (genes given as human orthologs)
Source: Harmonizome dataset Allen Brain Atlas Adult Mouse Brain Tissue Gene Expression Profiles
Set type: tissue
Association: gene-tissue associations by differential expression of gene across tissues
Measurement: gene expression by in situ hybridization

High expression (1047):
MAP3K14, LHPP, FAR2, RICTOR, MLPH, FGF7, NAT8B, GAB2, MANBA, EXTL2, KITLG, THRAP3, PCBP4, PRKG1, IMPDH1, RPTOR, APH1B, CNR1, XRCC1, G6PD, PCSK6, ARHGAP31, TMEM94, SOX15, ELOVL2,
TJP2, ZNF787, ACOT2, CHML, CYTH3, PREX2, RAPGEFL1, FOXK2, PTPRM, TMEM109, PALS2, GAREM2, DAP, GPR180, BCAR1, C1orf21, HEPACAM, POLR3K, CADM3, AFF1, EN2, HK2, B3GNT5, FAM78B, GIPC2,
IFT140, HIPK2, PAXBP1, SPRY3, GRIA4, CUL3, TREH, PRAG1, CASQ2, B3GALNT2, CNTN6, ACSBG1, CEP120, TMEM64, SLC41A3, MRPL9, TSPAN11, KRT27, TFF1, PAQR6, CDC42BPA, LRIG1, THEM4, ARHGAP5, SLC9A3,
EMC7, RIMS2, PIEZO1, PDE5A, CEP76, DIPK2A, CEP126, DGKZ, GDPD1, PPP6R2, IDE, PRSS57, RAD9A, PHC2, SVIL, TOMM40L, ALPK2, DUSP10, PCDHAC2, CKAP4, MTCL1, OPN3, INPP5E, PDHX, LIN28A,
KCNN3, ASTN2, ORAI3, DRG2, THAP12, NWD1, HOMER3, STRN3, ITPRIPL2, GPR63, APPL2, PEX13, COL18A1, HDAC8, SLC66A2, MYORG, SYBU, CALHM2, FOXP4, CEP72, LOC100507656, RNF19B, LCAT, PPDPF, BTBD3,
IER3IP1, EFHB, METRN, WFDC5, RNF111, RO60, TMEM47, CDKN1B, DGCR2, PTPN13, SYNDIG1, MPZL1, TBX3, TTLL5, KCNIP1, PPP1R17, UAP1L1, TRIL, WNK2, TEX261, LRRC20, PTPRZ1, PTCHD4, ST8SIA5, IER3,
RCOR2, MROH9, PSD2, ITGB1BP1, GPR37L1, HERPUD2, SFR1, CHERP, PALM, NAV2, PSPC1, HOPX, DCUN1D5, INTS11, CLDND1, HSD11B1, LHX1, LGI4, TMEM41A, NEUROD1, ATP2A3, NEXN, NTN1, RAB43, PLEKHD1,
VPS37D, ARHGAP26, GNG13, RMDN3, SLC4A4, CYP4F12, NYAP2, RAG2, GRID2, CDC42EP4, TRPC3, PCP2, ARAP2, STK17B, MEX3C, NPAS3, PLXDC1, ABCG1, CERK, TLNRD1, SLC1A6, ARAP1, CCL3L3, MRGPRX4, LRRK1,
TIMP4, MCC, RDH11, PTPRR, FOXF2, ARFRP1, SEC61A1, RRP1B, KCNC1, SLC25A18, DPP6, HTR1B, MMP24, PAPPA2, PIGK, GSAP, ODF2, LRP8, HAUS5, TMEM201, SPECC1, RBL2, SLC9A5, INPP4A, ZDHHC14,
MGAT2, EHD2, POGK, PAGR1, MYBPC3, THOC2, RGS8, UBASH3B, LINGO3, SLC6A1, NR1I2, ZNF445, GALNT13, MTSS1, GPR160, LRRFIP1, SYTL3, MPEG1, ABCD3, TNC, MPP3, EDNRB, CRTAM, KCNK10, SLC35C1,
MYOD1, CORO2B, NTM, SNRNP200, HES3, PI16, JUP, ASRGL1, KCNT1, CXCL14, GIT2, SFXN5, LXN, PPP6R1, PITPNM1, SEPTIN2, PTPN22, PKP3, LAMTOR3, VMAC, PHACTR4, EXPH5, PDP2, HBEGF, FOXO3,
ROBO3, ANO6, ZNF777, ERC1, CTHRC1, SNRK, KCNA6, SCRN1, CHN2, MAZ, CBLL1, TMBIM1, FAM107B, GDF10, CEP295NL, SRD5A3, SLC35E4, RDM1, PIM1, RXYLT1, TRIM10, TMEM260, SMOX, RPS6KA1, SMAD5,
NEK2, ARFGAP1, DGKD, LGR4, PEPD, DCK, RELN, SLC7A8, TMEM89, PFKFB4, ACKR1, VPS13B, EEF1AKMT1, ZNF219, CNBP, ZNF799, NEUROD2, KIT, MAPKBP1, PRDM16, KRABD3, DAO, CALB2, CAMKK2, PLPP6,
HECTD4, ZBTB44, SLC1A3, RAF1, FGD3, SULT6B1, SYT12, SPTB, AKT2, FAM20A, CDK5RAP2, UQCR10, COMMD2, FNIP2, GLI1, GNA13, BIRC2, ETV1, TST, FZD1, SLC22A4, FAM107A, GRIK2, ATP1B2, GTPBP10,
EXOC6B, ERICH6, RAB34, LURAP1, COL5A1, RADIL, MAN2A2, WIZ, ERRFI1, LRCH1, SLC35D1, ADAM11, MYBPC1, TOLLIP, TLE3, SLC25A40, ST8SIA2, ZIC1, HEATR5A, KMT2A, HIF3A, CNTLN, CHD7, RFX4, LALBA,
PPM1B, SAT1, PMM2, C18orf32, MTCH2, MRPL49, RNF43, OPRD1, THSD7A, PCGF2, DIPK1B, HCN4, UBL7, RNF112, SIX2, PLA2G2F, MRTFB, SELENOS, ARRB1, PTAR1, PPFIA1, COX17, TRIM29, ASPH, SUZ12,
KCTD2, DEGS1, KHSRP, UBE2L3, FMOD, PLP2, SMG1, CDH18, TMEM132A, PHACTR3, RAB5IF, TMX3, LSMEM1, TACR2, PDE9A, DBNDD2, MEGF10, ZBTB46, RGL3, PCED1A, BRPF1, TRIM3, CBLN3, PTPRA, PDCL,
PLEKHO2, HTRA1, C14orf93, GRIN2C, GLDC, CFL1, H4C16, POLE4, IGLON5, SMARCD2, CALU, JMJD1C, SLC20A2, CASQ1, CCDC71L, DPF3, NREP, LIN7A, H1-0, ELAVL3, NUMB, ZMIZ1, POLR3GL, DUSP5, FAAP100,
GSKIP, CCDC137, CDH22, SYNE1, STAC, GPR137C, CCDC28B, CDON, PPP1R16B, PES1, ABLIM1, ATN1, ZNF385A, KCNIP4, DOCK11, INPP5A, TSPAN15, MLLT6, WSCD2, MAX, DIDO1, VGLL3, ATL2, CBLN1, DIRAS2,
DNAJC3, DOCK9, EML5, DNM3, HPCAL1, ITCH, LAPTM4B, GRM4, PELP1, RPRD1B, BTBD1, WNT3, ST3GAL2, ZNF775, TCP11X2, NLRP10, PCDHGA8, ALS2, ANXA6, IPO5, OR1L8, PLCH2, UPK2, A2M, PPARGC1B,
ZNF175, INPP5J, IL16, SRGAP2, IGFBP5, MIER1, ARHGEF37, PRPF38B, UNK, CHGB, KHNYN, STRIP2, ARHGAP20, SRI, COXFA4L2, LUZP2, PAN2, POLR1B, SHISA6, SPSB1, TSPAN9, MIA3, ZFPM2, AIFM3, FDXR,
TIPE2, PARP6, PIGC, MMP25, GPC6, SNED1, DDIT3, THEMIS, NHSL1, PHF3, SHANK3, ROCK1, RUNDC3B, AUTS2, EDEM3, QRSL1, MTUS1, VIM, NEK8, JRKL, LY75, PCDHGC3, PRMT2IP, SPHKAP, RNH1,
VPS36, PTPN9, MYO10, MRPS25, EBF1, IFTAP, SCFD1, PCDHGA2, GNAQ, SKI, CELF4, GPD1, MRPL53, LIPN, TERF2, TPST2, PNPLA3, SERF2, AGTRAP, LYPD5, DARS1, CBFA2T3, ZFAND4, GRM1, SAPCD2,
PSEN2, BCAR3, IFNGR2, CARD6, SEMA7A, SELENON, ZNF687, CRKL, BMPR1A, PTPRC, PIGS, ADPRHL1, RYR1, RMND5A, DENND4C, MNAT1, DESI1, CD37, HMGCL, KNDC1, THOC7, FAM117A, CSDC2, PPTC7, CRHR1,
CKMT2, FRS2, RAB21, ZBTB37, ZNF32, CFAP300, NHERF1, IK, DKK4, HNRNPLL, PCDHGA1, DCAF6, PHF2, CDH15, ELOVL6, UBN2, PCDHAC1, FOSL1, ADAMTSL1, INPP1, BTG1, PHF5A, MPIG6B, KRT76, PXN,
SPOP, ECE1, P2RX4, SAYSD1, MFSD12, CNPPD1, ZNF608, ZP1, PCDHGB4, MRPL16, ATXN7L1, GPRC5C, CCNT2, TMEM135, FCGR1A, ZC3H7B, GFM2, ARK2N, GPR15, TMEM145, RGMA, TBC1D22B, MS4A1, SESTD1, BZW2,
TREML1, DVL2, SAP130, STAP2, PWWP2A, DPY19L3, TEP1, RPS6KB2, PLA2G7, NEURL1, RALY, ITGA3, PDX1, SMC3, ARHGEF26, ICMT, ABHD3, UNC13D, PVALB, SRSF11, PCDHGB6, PCDHGA3, CRYGB, COMMD7, ELOVL4,
SMC1A, PCDHGA5, CACNG7, FABP2, HUNK, PPT2, AP1AR, CLDN5, WHRN, PIGG, ANKRD53, KATNB1, DEF8, DTX1, RASA3, CCDC88A, ACTL7B, CATSPER1, PYCR1, ZNF717, CDC42EP1, TBKBP1, HCN1, CXXC5, ADGRG6,
COL27A1, RORA, ZFC3H1, GOPC, ZFP36L1, MFAP3L, MYADML2, SLC46A1, ADAMTS4, DNAL4, TTLL3, RELA, SAXO5, RIMS1, PATJ, USP28, CREG1, LMNB2, FRRS1L, PIK3R3, PLA2G2E, ATXN7, SERINC2, CIB1, NUMA1,
ZIC2, PROK2, CA4, INCENP, BICDL1, TRIOBP, GOLIM4, PLXDC2, HNRNPU, GFOD1, LATS2, TTLL4, PROP1, HOXD1, TM6SF1, SLC7A10, SCN2B, COPB2, RAB3D, TMEM170A, NFIC, PAX6, SCNN1B, MESP2, ZNF616,
PAX2, HYKK, VWCE, GAPT, AASDH, FAAP24, TIGD5, RUSC1, DUS3L, PLPBP, CD70, TXLNB, POU2F1, C1QTNF12, HNRNPL, RHOBTB3, ZRANB1, GOLPH3, CD300A, TEX2, KCNK13, PPM1D, ORAI2, KCNG4, NCK1,
PUM2, CDK17, SRRT, SLCO5A1, CNKSR3, CDIN1, SYNE2, ZNF142, TMEM204, GBF1, ZNF710, ZIC5, GAL3ST3, ITFG2, BDKRB1, ZNF266, INPP5B, RPRD2, CLEC16A, GDF11, MDK, TFCP2L1, HYLS1, GALE, SNAPC3,
SCNM1, AQP4, TOM1L1, OSBPL2, FANCC, NCOA1, LHX5, DMRTC2, SLC16A11, FOXK1, PCDHGA9, CCDC90B, NRG2, KLF3, SRSF9, SVEP1, ZNF583, SAMD8, ZNF346, PHF8, ARHGAP33, LCORL, MTMR4, GOLGA7B, ANK3,
DACH1, TESC, WDR20, PSCA, SEPTIN1, AKT1S1, PCDHGA4, ID2, MSI1, HERC3, RHOD, MARCHF4, PTPRB, NFE2L3, MAST1, PCDHGA7, TSPAN31, PRDX6, HEY2, DNER, SRGAP1, INTS6, TOB2, CYP26B1, BHLHA9,
RIMS3, MLLT1, CA8, VLDLR, NKAIN4, PCDHGB2, RHBDL3, DIPK1C, CEP85, RP2, PIGT, ANKRD40, TYRP1, PTPN2, OPTC, DVL3, RPH3A, SH2B1, GRAMD2B, RABEP1, SRL, SLC2A1, AIG1, SON, CCNK,
CLMN, ZNF473, TMEM243, VSIG10, MOB4, PBK, ALDOC, KIF13A, HHEX, INSYN1, RAB5B, INSM2, LPO, NUDT13, KY, NT5M, PCDHB8, GJD4, KPNA4, CAPN10, MUTYH, SPHK2, AMT, NHLRC3, CNOT4,
POU4F2, EIF2AK2, SEMA3A, INTS12, RHOU, PHTF2, MAP3K12, CTBP2, CABLES1, PIK3CA, CNNM1, CENPN, AMELY, ZNF780B, CCNI, YIPF3, ITGA6, BOC, SYCP1, ZBTB7B, MIPOL1, TSPAN8, SUN1, BMS1, BANF1,
MLXIP, VAPA, PRX, ZNF12, PDE1C, ZMAT3, EXOSC1, E2F1, CNDP2, TUBB3, HIPK3, EPPIN-WFDC6, ZNF521, PPP4R4, LOC100505767, SALL2, AGFG2, SUOX, MGAT5, OTUD4, RNFT2, SLC6A6, GADD45A, RTEL1, YIF1B,
NPR1, KYAT1, COL5A3, ECM2, SLC12A8, MERTK, UBE2G1, PKD2L2, HTRA3, VPS9D1, ARMH4, S100A3, TFAP2E, KDM5C, PPP2R5B, USP6NL, NOBOX, TMF1, ATF5, SPIRE1, PRR29, IBSP, SIL1, PABPC1L, SRRM4,
EPB41L1, GPHB5, RNF182, HNRNPM, LRRC58, C16orf86, B4GALT5, THBS1, HK3, RPP25L, FOXD4, PRCC, PCDHGB7, MRPL3, PCDHGB1, SLC24A4, PLEKHG2, STK36, ZNF526, GLIPR1L2, SNX19, C16orf95, CAPN15, LFNG, TLCD3B,
FREM1, CENPO, CCDC92, YPEL2, KANK2, TNRC18, TCOF1, GRID2IP, TAF1C, SH2B2, STEAP2, OR4E2, IGF1R, PATL1, CACNA1G, CD7, PADI2, MIEF1, VPS26B, NSL1, SLC71A2, MOS, GFY, CAMK2B, PLCB3,
OPA3, PHACTR2, AATF, CLDN18, TUBGCP4, CD200R1L, MIER3, C1orf198, AMER3, DPP10, TTC4, COLEC10, TFAP2B, TATDN3, PLEKHO1, SACK1D, CACNG5, RAB33B, IFT57, JAGN1, CLN6, DNMT1

Low expression (548):
LAPTM5, CALCRL, C11orf97, FLT3LG, DSCAM, KISS1R, MYL6B, CORO2A, TLE1, FABP3, EFL1, LIPT1, HOMER2, NANS, ARHGDIA, HOXA4, GABRR1, RALGPS2, DHX30, FDFT1, LTO1, NECAB2, PAFAH2, MTIF2, RNF138,
SPATA24, ENTPD5, ATG16L2, TTC29, CDKN2C, CAMSAP1, ADRB1, ZNF474, GIMAP8, ARPC5, DNAJC13, SNAPC5, LANCL2, PCGF6, WDR47, NECTIN3, SOSTDC1, ARHGDIG, C5, TSEN34, B3GALNT1, CMSS1, PAK3, ARPC1A, IL20RB,
PTP4A2, GPR176, KLHL21, TYW2, MORN3, ATL1, ARPC1B, BSCL2, MS4A6A, PCYOX1, TERF1, ZNF106, FABP5, CLDN1, PLA2G6, HTR2A, MYOCD, MATCAP2, MINAR2, SSBP4, DRC3, PPFIA3, ATG4A, EVI2B, TOR1AIP1,
NEK7, CSTF2, GALR1, CATSPERZ, BCKDK, FSCN2, BTLA, RCC1, NRP2, CETN2, TMEM72, KHK, BRCA2, IL1B, RAB27B, PRC1, F2RL2, LDAF1, TXNDC5, KHDRBS3, RPS25, OR8H1, OOEP, FOXF1, MEST,
CEP170B, CYP8B1, NSG2, GABRG3, FLJ22184, TSLIG3C, CAPS2, BEND5, ZNF366, TMEM87A, QTRT1, NOL3, RBM19, ZNF524, DNAJC8, WNT11, SLC1A1, SMURF1, UGT1A3, SSH3, CLRN3, SNAPC1, VPS54, PHKA2, BBOX1,
SPACA4, DACT2, SART1, SAP18, CSNK1G2, CYP51A1, BMAL2, CTNNBIP1, TOMM20, OCRL, ENAH, GABRB1, MAGEB16, KCNH6, RGS4, TANGO2, GAL, MACIR, NUDT1, PCGF5, RABGAP1L, PITHD1, ASPHD2, CDC14A, CD3E,
CFAP68, EEIG1, ARMC6, GJB4, RPS28, EXOSC2, ADCK1, CFAP418, CDH8, EID3, GINS3, FOXJ3, SLC13A1, SWI5, DEDD, PRKAR1B, RPS21, PDE4A, HGF, SLC22A17, PRICKLE2, LIME1, KISS1, APLP1, EIPR1,
MTF2, APC, GPR61, ASCL2, ITGA2B, IL27RA, THOC3, SYN1, SLCO1A2, ADGRG2, DPM3, DUSP19, DKK3, TRPC5, ASH1L, PSMA7, CACNB1, PDC, ACTL6B, ACADSB, CDC42EP2, DRC1, RPL5, C10orf62, FAR1,
HGFAC, UCHL1, LEPROT, NDUFB9, MC4R, ASCC2, PFN2, FTSJ3, ARF5, N4BP2L1, SEC24D, DUSP26, ITGA10, RPL35A, RAB9A, CREBRF, VILL, CLCF1, SCARB2, MTAP, ASPDH, KTI12, HEATR1, ATP6V0C, DNAJB9,
TFPI2, ACAA2, ADD1, TXNDC9, MSLN, IL18BP, PARP9, MVK, RIOK3, POLD1, ADAM33, VSNL1, HSD17B13, GNB2, PTPN11, FDPS, SEC61A2, SETDB2, SLC6A7, ZBED5, MTMR6, GPR45, THBS3, TMEM179, PGLYRP3,
TUBA1B, PARD3, GPX6, FBXO16, TP53RK, SLC31A1, SNCA, DYNLL1, SLC17A8, CEP63, DPP4, PRPF40B, COG2, FOXM1, VWA3A, METTL27, TASP1, GALNT16, ENTPD6, CFAP77, DBNL, HK1, ABHD17C, ZBTB34, RABEPK,
NVL, FBF1, FADS3, PRPSAP1, TNNI1, NMT2, TBC1D14, AMFR, PCNA, CD1D, FAM120A, VAMP4, WDSUB1, GALNS, CAB39L, CFAP141, PPP1R12A, STRIP1, AP2M1, PIP4K2A, STMN1, ADAMTS8, PLD3, WDR12, NETO1,
ZDHHC20, URGCP, NSUN2, TCEAL9, CCDC184, TCEA2, PDLIM7, VN1R4, THRA, PGM2, HNF4A, HDAC3, DENND4A, ALG14, KLKB1, TMEM107, LEF1, MEMO1, CNTN1, ANGEL2, RPS23, USP1, IGSF6, SLC35B3, ARHGAP19,
SLF1, CNOT1, HPRT1, CAPN7, LNX1, PAOX, ANKRD10, PKN1, TP53INP1, ADCK5, LRRC55, GPC1, RAB44, WDR4, FBXO22, PALMD, FUCA2, GET3, CSNK1E, KCNK9, ERBB3, TNPO3, CD2BP2, TRAPPC6B, RIMBP2,
ANKRD46, CRTAC1, YIPF7, NECAB1, MNS1, MARCKSL1, CEP250, TOR1AIP2, TUBB2A, KLHDC8B, CYB561D1, CDO1, DLG3, NIPSNAP3A, HNMT, BBS7, ATP1B4, RPL23, DDI2, INTS10, NTPCR, PTPRN, GGA2, RPS19, KCNV2,
L2HGDH, IL1A, BTRC, ATG7, MMACHC, REXO2, GRPR, GLIS2, USP11, MVD, ZNF655, KCNT2, FAM174C, KASH5, LRP3, MRM2, SLC35F2, UBE2E3, CHEK1, CORO1C, HINT2, VWA5A, PPP1R9A, NRSN1, PECR,
BPIFB1, HSP90AB1, ALDH1B1, PDE1A, MAK, TK1, GABRB3, ACRBP, CPSF4, NLE1, OR2T6, CYP3A5, ECSCR, NOL12, CDRT4, ADD2, BMPR2, TBC1D24, HERC2, ZNF410, CNNM3, DHRS1, RPS6KA4, AFG1L, RGS11,
NFX1, FBXO32, PARVG, DDX39A, LRIT2, TCTN3, BAG2, CDC14B, MYCBP2, UBE2Q1, CD79B, CAMKK1, GNRH1, SNRNP27, LMNA, TEX10, ALDH3A1, NUDCD3, AFF3, RALYL, RERG, MAP3K11, STXBP6, IL27, POT1,
NDUFS6, CA3, TAS2R60, RHOB, KLHL5, NT5C3B, ERBB4, HS6ST3, CA1, RBM6, RNASEH2C, SHOC2, ZFYVE19, CREBZF, VKORC1L1, SAMD5, TTC3, MYL6, DSG2, ARHGAP4, MYBBP1A, TMEM175, DNAI4, LINS1, GABRA3,
BEND7, CDK9, RAB3B, NME3, NXF1, NRP1, ZNF488, CLCN5, BNC1, CRYZL1, FADS1, NIPAL3, CHRM3, CCDC32, LTA4H, RNF10, HOOK2, GNG2, MACC1, COX7A2, CRK, POLR1H, TEKT1, KIAA1328, TMEM125,
SPG11, EHF, LMO7, VTA1, NDFIP2, ATMIN, ROGDI, ROBO1, MAP2K3, OR4C45, NTS, CCDC81, LGALS8, PPIA, CHKA, C1QTNF6, INMT, OLFM2, RAD54L, RASSF7, PLGRKT, SPATA31F1, GNL1, GALNTL6, TFPT,
NEK5, SIDT1, DDX42, PRKCI, PPM1E, TRRAP, TDRD7, AVPI1, CLVS2, COX7A2L, PEX12, LAMP5, MED14, CBX5, BCL2L2, FNDC3A, SRP14, FBXL2, MAGI3, OSCP1, AGBL4, TIPIN, ASB10

Set: Lobules IV-V, molecular layer
